Organism: Homo sapiens
Source: DSigDB
Evidence: ChEMBL activity

Targets (1):
- KAT2A (lysine acetyltransferase 2A): Potency 8912.5 nM

Compound: sodium tetradecyl sulfate
